GO term: glial cell development
Species: Bos taurus
Database: Gene Ontology annotations
Description: The process aimed at the progression of a glial cell over time, from initial commitment of the cell to a specific fate, to the fully functional differentiated cell.
Identifier: GO:0021782
Parent terms: is a cell development; part of glial cell differentiation
Child terms with annotated genes: astrocyte development (10); oligodendrocyte development (19); microglia development (1); Schwann cell development (16); glial cell projection elongation (1)
Aspect: biological process
Evidence codes: ISS sequence or structural similarity

Genes annotated directly (1):
- PICK1 (protein interacting with PRKCA 1): involved in, ISS

Further genes annotated to more specific terms (44):
PLP1, S100A9, TGFB1, NDRG1, AGER, IFNG, TPPP, B4GALT6, HRAS, DLL1, CNTNAP1, MYRF, ADGRG6, SOX10, S100B, CNTN1, PI4KA, SOD1, TENM4, ANO1, MAG, TNFRSF1A, CNTF, EIF2B4, MAPK3,
NRROS, GRB2, OLIG1, NCMAP, EIF2B1, EIF2B5, CADM4, PRX, EIF2B2, SIRT2, DAG1, EIF2B3, ARHGEF10, MIOS, ERBB2, FA2H, RAF1, GRN, MYOC
